Organism: Homo sapiens
Source: DisGeNET, all sources
Class: Neoplastic Process

Score below 0.1, mostly text-mined (8):
- CD34 (CD34 molecule)
- FOXO1 (forkhead box O1)
- S100A1 (S100 calcium binding protein A1)
- S100B (S100 calcium binding protein B)
- ACTB (actin beta)
- MDM2 (MDM2 proto-oncogene)
- STAT6 (signal transducer and activator of transcription 6)
- VIM (vimentin)

Disease: Spindle cell lipoma
UMLS: C0334474
